Set: Connective tissue disease
Species: Homo sapiens
Database: Enrichr library Jensen DISEASES
Set type: genes associated with a disease
Resource: http://diseases.jensenlab.org/

Genes (24):
- LOC100653515
- PXK (PX domain containing serine/threonine kinase like)
- TNFSF4 (TNF superfamily member 4)
- EPDR1 (ependymin related 1)
- CTNNB1 (catenin beta 1)
- ITGAM (integrin subunit alpha M)
- LAMC2 (laminin subunit gamma 2)
- KIAA0319L (KIAA0319 like)
- ZC3H12D (zinc finger CCCH-type containing 12D)
- PHRF1 (PHD and ring finger domains 1)
- ISG20 (interferon stimulated exonuclease gene 20)
- APC (APC regulator of Wnt signaling pathway)
- BLK (BLK proto-oncogene, Src family tyrosine kinase)
- C8orf34 (chromosome 8 open reading frame 34)
- JAZF1 (JAZF zinc finger 1)
- ANKS1A (ankyrin repeat and sterile alpha motif domain containing 1A)
- ATG5 (autophagy related 5)
- IKZF3 (IKAROS family zinc finger 3)
- EHF (ETS homologous factor)
- TNFAIP3 (TNF alpha induced protein 3)
- WNT2 (Wnt family member 2)
- PRMT2IP (PRMT2 interacting protein)
- EIF3E (eukaryotic translation initiation factor 3 subunit E)
- SAMD9L (sterile alpha motif domain containing 9 like)
